Lepus californicus: curated Gene Ontology annotations
Source: UniProt-GOA
Evidence codes: ISS sequence or structural similarity

mitochondrial inner membrane (cellular component, GO:0005743)
- MT-CYB (Cytochrome b): located in, ISS
